WP_NIFEDIPINE_ACTIVITY
Homo sapiens, MSigDB 2026.2.Hs, WikiPathways

Nifedipine activity

Exact source: WP259

Members (8):
- BDKRB2 (bradykinin receptor B2)
- CYP3A4 (cytochrome P450 family 3 subfamily A member 4)
- KDR (kinase insert domain receptor)
- MAP2K1 (mitogen-activated protein kinase kinase 1)
- MAPK1 (mitogen-activated protein kinase 1)
- PCNA (proliferating cell nuclear antigen)
- PTK2B (protein tyrosine kinase 2 beta)
- SOD1 (superoxide dismutase 1)
